# Asphyxia

Organism: Homo sapiens
Source: Rat Genome Database disease ontology annotations
Evidence codes: EXP inferred from experiment; ISO sequence orthology

A pathological condition caused by lack of oxygen, manifested in impending or actual cessation of life.

Genes annotated directly (4):
- HIF1A (hypoxia inducible factor 1 subunit alpha): ISO PMID:17285858
- IFT80 (intraflagellar transport 80): EXP from CTD PMID:17468754
- SOX4 (SRY-box transcription factor 4): ISO PMID:12011571
- JUN (Jun proto-oncogene, AP-1 transcription factor subunit): ISO PMID:18620825

Further genes annotated to more specific terms (21):
ERCC3 PSEN1 GSTT1 XRCC1 OSBP SOD2 GSTM1 CERS1 GPX3 HTRA2 SOD1 HNRNPK PSEN2 S100B MAP2 CERT1 ERCC2 CAT PTGS2 PDIA3 COL1A1

Identifier: DOID:9001041
Synonyms: Asphyxias; Suffocation; Suffocations
Parent terms: is a Death; is a Wounds and Injuries
Child terms with annotated genes: asphyxia neonatorum (21)
